Organism: Mus musculus
Source: Alliance of Genome Resources disease annotations
Evidence codes: IEA electronic annotation

Associated genes (2):
- Apoc2 (apolipoprotein C2): implicated via orthology, IEA based on APOC2 (Hsa)
- Apoc2l (apolipoprotein C2 like): implicated via orthology, IEA based on APOC2 (Hsa)

Disease: familial apolipoprotein C-II deficiency
A familial chylomicronemia syndrome characterized by onset in adolescence or adulthood of hypertriglyceridemia and fasting chylomicronemia that has material basis in homozygous or compound heterozygous mutation in the APOC2 gene on chromosome 19q13.32.
Identifier: DOID:0111418
Synonyms: APOC2 deficiency; APOC2-RELATED DISORDER; Apolipoprotein C-II Deficiencies; Apolipoprotein C II Deficiency; familial APOC2 deficiency; familial apoC-II deficiency
Parent terms: is a autosomal recessive disease; is a familial chylomicronemia syndrome
